Organism: Homo sapiens
Source: Harmonizome dataset GWASdb SNP-Disease Associations (part 1 of 2)
Set type: disease
Association: gene-disease associations by manual GWAS curation
Measurement: genetic association by data aggregation from genome-wide association and other genetic association studies

Genes (3119):
TOMM40, APOC1, HLA-DRA, NECTIN2, NEDD4, UBE2A, SPON1, LRRC20, CNTN4, TACR1, MAPT, WDR41, RYR1, GMDS, C14orf39, LARGE1, PCSK2, MDGA2, TBC1D22A, GLI2, EEPD1, MCM8, CRHR1, IL23R, TMEM150B,
MEIS1, SNCA, LPP, APOE, TSBP1, STAT4, PRDM16, PRNP, LRP1, KANSL1, CLEC16A, LRRK2, NOTCH4, CLU, PTPRD, ABCA7, CTNNA3, RBFOX1, ASTN2, ATG16L1, UIMC1, TRPM8, GLIS3, PSMA4, ZC3H3,
PLA2G3, TRAPPC9, CR1, TNXB, LTBP2, MS4A6A, DNAJC6, PRRC2A, BLTP1, BAG6, SPPL2C, SLC2A13, CSMD1, CTIF, BANK1, PIGQ, LRRC4C, NVL, GRM7, NSF, NCOR2, ADARB2, JPH3, CNTNAP2, OTUD3,
KSR2, ITGAM, VOPP1, LRPAP1, MOBP, COL4A2, BTN2A1, GABBR2, FRMD4A, SORCS2, DSCAM, EEF1DP3, BRSK1, CDH13, CDKAL1, MAP2K5, HELQ, LAMA3, TNPO3, PTPRN2, HMGA2, PSMB4, EHMT2, BTBD9, FHIT,
CUL9, PHACTR1, ERBB4, HLA-F-AS1, SUGCT, PRKG1, IVD, ATXN2, CCT2, TSPAN9, PM20D1, ERBB3, UNC13C, TRDMT1, FUT2, PUS10, COL13A1, KANK1, FARP1, HLA-DMB, TAF4, ALDH1L1, FGF12, ANKRD55, MARCHF10,
LRP1B, DAB1, CLSTN2, PRIM1, ERGIC1, CDH4, NRXN1, CCDC62, ZNF385B, CD2AP, TAP2, BIN1, GPC5, NLRP11, BTNL2, ITPK1, PITRM1, MAPT-AS1, MCCD1, OSGIN1, LARGE2, CARINH, TCF25, CST2, AGBL1,
CXCL12, GRIK2, PALM2AKAP2, ADAMTSL1, RORA, CNNM2, NBPF3, SIRPG, HIP1R, CPNE4, PLEKHM1, RREB1, TENM4, CPLX2, CTNNA2, WNT3, ROBO2, PVT1, UHRF1, PPP1R12B, NCKAP5, STK39, RHBDL2, EXOC3L2, CHN2,
LZTR1, DPYD, C2, NAA25, DIDO1, SPTBN4, CD58, KCNMA1, NKX2-3, NAV2, CAMK1D, BACH2, GPC6, LOC100128714, LIN28B, CD86, ETS1, ABCC1, NPAS3, SBF1, KIAA0040, EFNA5, ARL15, TNFRSF13B, WNT16,
MEF2D, ALPL, WNK2, PDZD2, LINGO2, MACROD2, FAM3C, NUP210, PCSK5, ZNF483, SOX5, FHOD3, TENM2, NKAIN2, CTSH, ATXN7L1, PSORS1C1, HLA-DQA2, AGAP1, KIRREL3, HLA-DQB2, TRIM65, FUT7, AK5, IRAG1,
IL13, HLA-DRB4, ACSS1, EVI5, IRF4, ARVCF, NRXN3, ETV6, CCDC85A, PRKCA, TAGAP, MIR99AHG, SLC24A3, PRKCE, ZGPAT, CUBN, ASH2L, ACTN4, SORL1, TFF1, PCDH15, EMC8, PXDNL, C9orf72, CBLB,
SCN1A, CFB, SLC44A4, TLK1, IRF5, STK32B, PVR, PPP1R37, UNC13A, RIT2, SPPL3, RBMS3, TRAF1, TNFRSF1A, MCCC2, ILF3, BCL3, PTK2B, EXO1, TRIM2, CDH8, TNFSF14, AHI1, RXRG, CNTN5,
SEMA6D, IQGAP2, ANK2, EIF2AK1, TIAM1, NCK2, TRPM1, MTHFD1L, COL27A1, SKOR2, LACC1, DSCAML1, PTPN2, CAMK2D, FMN2, ALK, CCSER1, GALNT17, SETBP1, SPTBN5, TNIP1, IGF2, POLG, EIF2AK3, CAST,
MTHFR, HLA-DQA1, PML, SGCZ, TCF4, PKIA, TACC2, TNFAIP3, OSBP2, GSDMB, PTPRT, LOC253573, ST3GAL3, KCTD8, SPATA2, NELL1, NEGR1, EPS15L1, FBN2, LOC285692, MAPK1, ADAM12, CACNA1E, CEP43, RGS12,
DLGAP1, ZNF423, ERG, MST1, CAMTA1, MECOM, INAVA, TMEM132D, MMEL1, FNDC4, TREM2, SLC41A1, LOC285423, STH, CD226, ADAMTS16, ATP2C2, SLC24A2, OSBPL10, GALNTL6, ARHGAP31, GRIN2B, BCAM, DGKQ, CSMD2,
CDH23, F13A1, RBFOX3, PCDH11X, TMEM175, IL1RAPL1, WWOX, PDE6C, SHISA6, APBB2, NALF1, BABAM2, MGAT5, LEPROTL1, SPOCK1, CAPN13, RELN, ADAMTS9-AS2, FGF13, PLCB1, PCDHGB4, RABGAP1L, MEGF10, PRKN, HPSE2,
SYCP2L, PTCHD1-AS, BCAS3, CADPS2, SYN3, FAM194C, ELMO1, TMTC2, GRID2, PTK2, SUV39H2, ANO4, KDM4C, NUCKS1, RAB3C, IL2RA, GRIK4, HLA-DMA, CCR6, TGFBR3, GRM8, GRIA4, LIPC, CD69, GABRG3,
MOB3B, IFIH1, SORBS2, PDCD11, CPNE3, SUN3, DPP10, FTO, PRKD2, SEPTIN9, CYP24A1, TRIM47, COX7B2, PHF21A, PLCXD3, STX6, GRIN2A, AXIN1, NBEA, ZHX2, SMYD3, MSRB3, METTL1, CDSN, TAFA1,
SPEF2, TRPC4AP, BZW2, FRMPD4, ARHGAP44, DIAPH2, DISC1, POU5F1, CTLA4, ST18, ITPR2, MYO18B, DNAH11, NXPH1, MPZL1, GAB2, SLC7A8, EPB41L4B, RAP1GAP2, ADCY2, TDRD3, KCNK5, FGD4, SDK1, ZNF385D,
SEMA5A, ZBTB38, GSTA4, NSD1, LRIG1, IFRD1, MICAL2, NXN, SHROOM3, ARAP2, ADCK1, LEKR1, SCN2A, PHACTR2, MAGI2, PCSK6, TPTE2, TCN1, SERPINF2, SP140, STAT3, LIMS2, AGBL4, ANK3, TGFB1,
TNFSF15, PARVB, MAST4, TCF19, MAPKAP1, MCCC1, KIF1B, SLC30A7, THSD7A, LAMP3, FOXP1, ASAP1, EDEM2, UNC5C, VSNL1, FHDC1, ADGRL3, KCNH1, SLCO3A1, RNF5, LUZP2, BRD2, NCOA5, COLGALT2, NALCN,
SPRED2, ADAMTS18, HECW1, LIMCH1, CPAMD8, ZFP64, ZCWPW1, BICD1, PCNX1, RSU1, RSPO2, IGSF5, ATF7, CPED1, OPCML, NEDD4L, MYLK4, RASSF5, FAM47E, RPGRIP1L, PPT2, COL14A1, DIPK1A, VAV2, ARHGEF10,
TMEM132C, ZMIZ1, C7orf57, ATXN1, CACNA1G, F5, STAT2, BST1, TLL1, SEMA3F, RAPGEF5, LOC100506459, COL25A1, TRIM15, PARD3B, EYA4, NME9, SNX10, VCAN, ADAMTS6, ALPK2, ITLN1, STAP1, JAZF1, FOXO3,
MARCHF1, ITPRID1, CDH11, NIN, GRIK1, CMTM8, FOXN3, ITPR3, NF1, DLG2, HDAC9, SLC39A11, FBLN2, AGAP2, CYP19A1, SUSD2, HORMAD2, ATXN2L, LTBP1, SBNO2, COL23A1, GFRA1, SUSD3, GAK, DHX16,
ARHGAP24, ICOSLG, ITPR1, ERC2, GALNT13, KLHL7, CHRM2, KCNIP1, MALT1, TIMMDC1, MYO3B, ADAMTS14, TG, CNTLN, EVA1A, TP73, ATP8A1, KDM4A, MAP3K20, NTRK3, COL4A1, ARSB, CD6, EYA1, LMBR1,
PLA2G4A, DNAH9, MADD, PHRF1, DKKL1, GNL3, ZNF767P, GAS7, CACNA2D3, GPR75-ASB3, CHL1, SKAP2, SREBF2, NKPD1, STX8, SORBS1, NCSTN, ICOS, CADM2, TCF12, XKR4, SLC24A4, RNASEL, CRTC1, LOC100506023,
NAALADL2, ATP8A2, HS6ST3, RMDN2, ABCA13, CD1E, CALN1, WBP2, CASC15, LRRTM4, PXK, ACOXL, ADRA1A, LOC158435, SVIL, LOC100129620, POU2F3, PLEK, FERMT2, SBNO1, ZNF311, GPR160, CD40, MBP, INS-IGF2,
KRT18P55, MAML3, CRACR2A, SLC25A26, CHST11, CNTNAP5, PAK5, MPV17L2, CD8B, CLECL1, BEGAIN, CAMSAP2, PDE7B, SAP30L, CELF1, MERTK, TRIM66, DOCK1, DNM1L, COL22A1, GABRB3, WDR25, ABTB3, GOLM1, SH3RF1,
DZANK1, PLXNA2, MED12L, KHDRBS2, JARID2, DNM3, CYFIP1, REPS1, DCC, HEMK1, GRID1, ARSG, ITGA8, CELF2, C2CD2, PPP1R14C, PALD1, EYS, NHSL1, GLRX, C6orf15, ADAD1, ANO2, PDSS2, CLMN,
UBASH3A, MYO16, RBM6, CIMAP1B, BATF, SLC15A2, LHFPL6, MTMR7, IL7R, KIFAP3, PICALM, KCNK2, RAB3B, DNER, MAML2, CYRIA, IGSF21, DMD, LY86-AS1, GUCY1A2, CDC42BPA, SCAI, PASD1, LRFN2, RAB5B,
DLEU7, LOC284395, GALNT18, ITSN2, SLC45A3, OGT, NDST1, VWA5A, TEK, TACC1, ZFYVE28, CTNND2, GNA12, GNG7, METAP1D, ZFP90, CASS4, ZNF292, TGM6, KLHDC8B, LOC100506047, MLANA, SLIT3, UPF2, SLC35F3,
CPE, THRB, SORCS3, ARHGEF3, CRMP1, LDLRAD4, ZBTB20, SSBP3, SLC17A8, MBD5, ANO3, CYB5A, SENP7, TRIO, IL17REL, CHRM3, MACIR, RPTOR, DNAAF4, SRRM4, EFEMP1, RAPGEF4, ATP8B4, TMEM163, EGF,
PGCKA1, FAM107A, AJAP1, CRADD, RIMS2, MMUT, NUSAP1, KDM3B, GCFC2, FSTL5, WIPF3, CCDC73, PIP4P2, TENM1, PPP1R16B, CNTN6, GABRA3, ADAMTS12, DNAJC1, FAM167A, KCNU1, SREBF1, ARHGAP10, PLEKHA7, DOK6,
LSP1, LOC100506272, AKAP12, PPM1H, WDFY3, SGMS1, SLCO1A2, CYP17A1-AS1, SCHIP1, HLA-F, SLC9A8, ADAM10, SLC38A1, RNF150, MTUS1, NDUFAF6, SP6, FIGN, ASPA, CNGB1, UGGT2, ATL1, GALM, RPS6KB1, KPNA3,
ASIC2, PTPRM, FMN1, WWP1, MANBA, EMC1, UPP2, ZBTB46, EEFSEC, AKT3, ANKRD29, SLC1A2, MMRN1, TNMD, IL1RAP, CCDC3, MALRD1, ARHGAP26, VAV3, GUCY1B2, ZFPM2, CCDC125, KCNN3, KCND2, NR1H4,
OPRM1, CORIN, LOC440040, SHROOM4, IQCE, GRIA3, CC2D2A, MS4A4E, PLXDC2, SH3KBP1, FAM133A, MYOM3, WIF1, PIK3C2G, HAPLN1, ABCC4, ITGA4, PDE9A, FBXO5, CDK14, CNTNAP4, STARD13, WHR1, MAP3K21, MYO10,
HSPA1L, RAB20, COLEC12, RAMP3, GLT8D2, KCNIP4, UNQ6494, PPP2R2C, LSAMP, LOC100287944, CCDC82, TMC3, AFF1, HAUS1, OLFM2, CYCS, BANP, ENTREP2, BNC2, TYW1B, DNAH5, ATP10B, IGFN1, PRKAG2, SGPP2,
BORCS7-ASMT, SKIC2, CTBP2, WDFY2, GLIS1, PNP, ZNF804B, OSBPL1A, HCG22, MKLN1, ATRNL1, C14orf132, NKAIN3, RPSAP52, HACE1, SLC4A8, ADGRA2, SLC14A2, ECE2, PRKRA, LINC01621, PPP1R3B, CENPV, SPPL2A, DPP4,
CELSR1, SNX29, SARM1, TVP23C, NFIB, NAV3, WDR7, NEK2, PBX1, FBXW8, COL28A1, SLC6A1, LONP2, TSHZ2, MXRA5, HLA-DOA, LOC100128554, PRSS53, TRIP4, SCIMP, VAT1L, RGS7, MGST2, IPPK, LOC100294145,
CGNL1, SPAG16, PRKAR2B, NPLOC4, DTD1, ADGRF5, TTC3, PFKP, SGSM1, NELFE, SLC16A7, FMR1NB, KIAA0513, SAE1, MMP17, EXOC4, SH3GL2, DCHS2, FRMD6, SAXO1, KCNMB3, SACM1L, CD1A, MAP3K15, ANO1,
COL19A1, TLE4, PHLDB2, TANC1, BOK, WAPL, AP2A2, IL33, SUMF1, STK36, SHB, PLPP4, SIMC1, LRAT, MTUS2, GPC4, CLPTM1, GRIP1, EDA, RAI1, CAPG, MPHOSPH9, PRUNE2, ARHGAP20, ACKR1,
NDUFAF2, MYNN, SNHG28, NCS1, TMEM39A, SQSTM1, PDE10A, TLE2, DCLK1, COL18A1, GLYATL3, SLX9, ZNF618, MRPL37, SPTLC3, CNKSR3, SYK, DMXL1, PRRC2C, PAK1, SCN8A, CCDC83, BORCS7, VPS13B, ADCY9,
VSTM4, DAB2, KIF21B, ABCG1, ARHGEF2, TECRL, PDE8B, MARCHF4, KBTBD11, ZNF433, WASL, TACR3, SLC1A7, CCDC134, GRAMD2B, DCUN1D1, SLC35F1, CNTN1, TRIM27, ZNF536, TRIM31, CDC45, TRMT9B, LOC100379224, NCR2,
TDRD10, MUCL3, TRAF3IP2-AS1, LOC390956, TTC27, ADCY8, LINC01551, PDZRN4, MROH8, SLC4A1AP, ZBP1, NDFIP1, MPP7, SLC44A5, B3GALNT1, IQCH, ZDHHC6, NR3C1, FLJ32955, PLEKHG1, CAMK4, PKNOX2, SLC9A9, CIT, PLXNA4,
DNAJB11, PRELID3B, OTOG, GOLGA8H, FMNL2, SGCD, FBF1, APOC4, NMT2, UTP20, CD93, NRP1, FCRL3, RPL5, CDON, GATAD2B, SAR1A, DPYSL3, DYNC1H1, UNC13B, MGAT4C, PROP1, DCDC2C, DUSP16, ITGAL,
MOG, IL6R, STX2, HTR4, USP36, GPM6B, CDH20, PRF1, HPCAL1, EML1, EPHA1, PITPNC1, CDKN2B-AS1, CHST12, PLCL2, CLRN3, ULK2, CYP2C19, SLC39A1, DSG3, EGFL6, FRAS1, SNX24, HCN1, STK24,
SELL, C1GALT1, CARMIL1, KCNQ3, AKAP6, SPSB1, INSIG2, SELP, MRPL38, C9, CYP7B1, CFAP45, GDA, LOC339622, PPM1L, NT5C2, DOK5, RIN3, TOGARAM2, IFT74, EPB41L2, ZFHX4, LOC343052, CTXN3, DENND4B,
SGIP1, ODAPH, PRDM15, ZNF320, PMF1, LINC03122, PTPRF, PAK2, CNOT2, FLJ45872, UNC13D, MDK, STUM, DIAPH3, CASP7, TOM1L2, ANTXR1, GPM6A, TIAL1, YWHAG, POLN, SV2C, RNF115, MET, SUSD1,
RNF44, CRBN, MYO3A, SLC35D2, AXDND1, CLVS1, RPN2, PHC1, EIF4EBP2, HAAO, PIWIL1, ZNF74, KPNB1, IGF2R, CPEB4, FAM149A, PHF20, MFHAS1, IL12A, MGST3, SLC71A2, ADRA1B, NKX2-1, HLA-DRB1, PDE7A,
LRRC61, SLC2A9, FIG4, PHLPP2, ANKS1B, IGLL1, NT5C1A, VTI1A, BASP1-AS1, MXI1, STK11, BPIFC, TBXAS1, POPDC3, CHD6, ATF6, MORN2, LOC339685, IL22RA2, PROX1-AS1, SAMD12, ZNF224, DIP2C, ADGRG1, FOXK2,
NAV1, CENPC, USP35, MTHFD1, TNPO2, ZNF197, SERPINA1, RNF114, ABCC9, CRLS1, PRKCB, RELB, CORT, CSGALNACT1, SLC28A1, UTS2B, CTC1, STK10, NCAM1, EFR3A, LOC400794, ABCA1, SPAM1, MAL2, AAK1,
CASZ1, CCDC158, DRG2, DDX39B, OPRD1, CPNE8, PRRG4, IMMP2L, HSDL1, ZNF555, ALDH18A1, RETREG1, ARMC9, PTGDR, DNM1, LOC100652824, TPRXL, PCDH7, CHAMP1, GEMIN7, ZNF615, IFI44L, ACOX1, TAFA5, CEP44,
LINC03033, PKD1L1, BTK, PSMF1, PIKFYVE, ZDHHC14, DLGAP2, KIAA1549, DAPP1, TRPM3, PPP1R11, RNFT2, SVEP1, TRIM10, DDX31, MS4A2, MLF2, SLC6A17, KREMEN1, SDCBP2, MYRIP, CSTL1, ADAMTS9, TTLL5, TRPM7,
ZFP41, LOC100288637, GID8, ARHGAP11B, CALHM1, AMZ2P1, DYSF, TRDN, YBX3, PRDM5, REC114, RASGRP4, CUL2, TBC1D4, SRGAP3, CLDN14, MAGI1, CYP7A1, BRPF3, RNF213, TBC1D1, TGM7, CYP4Z2P, NTNG1, EPHX1,
MCUB, CYP4F11, SLC25A45, MYO1E, CDH6, NPHP3, RNF145, TFB1M, TNKS, ZNF71, NRG3, PLD5, COL4A4, SLC12A8, LOC145783, MORC1, TNRC6C, SAMSN1, OR2L13, POLR3C, CREM, BNIP2, SYN2, NCAM2, KIF18B,
POLQ, MYO5A, MS4A4A, SLC12A9, CDHR1, DDR2, APBB1IP, KIFBP, OCA2, TANC2, MCTP2, ELAVL4, CMIP, N4BP2L2, CERS3, WDR88, NHLRC2, CRHBP, PAG1, TIMP2, IL34, FRA10AC1, PRTFDC1, KLHL7-DT, ERMP1,
MBTPS2, ZNF608, FYB2, GALNS, LRRC39, DPPA2, MOGAT1, ASCC3, BRMS1L, CYRIB, TESC, SASH1, HDDC2, BMAL2, EPHB1, PDE4D, ATP6V0A4, IL5RA, TNR, PRDM2, CASP6, LINC00299, CCHCR1, GPNMB, SCARB2,
EGFLAM, CD160, GATC, TSPAN11, LYN, CTTNBP2, XIRP2, GRM1, ALDH1A2, ARHGEF38, ANKMY2, UGT2B7, WDHD1, PAK4, TAFA4, CPS1, BICRAL, HSD17B2, TAS1R2, CD300A, MAMLD1, MGLL, PPFIA4, PPP1R36, BCAR1,
PPM1B, AEN, LOC100652840, SHISAL2A, TMCO5B, AFF3, SPP2, UHRF2, HTT, DBT, CFAP57, MYO15A, CASK, RYR2, SSX2IP, BMPER, ZRANB1, SLIT2, TLR10, ATP8B1, KDM2B, PIGL, CASQ1, COG3, SELENBP1,
GPR156, ACTG1, ALLC, LARS2, DYNC2H1, NPHS2, ADRB2, FOXP2, RPS6KA2, CYP4B1, EFCAB14, ZNF282, CYB5R5, CFAP95, CAP2, SEC23A, DENND1A, ATP7B, PRH1-PRR4, ECPAS, CDH9, DAGLA, ACTR3B, PSORS1C2, CD200,
ANKRD26P3, XPNPEP1, COL2A1, NRG1, CCNYL2, MYOF, GID4, XYLT1, SLC25A14, LRPPRC, FER1L4, DGCR8, E2F5, ITGA9, MAGEB10, YJEFN3, CPQ, CREB3L1, DCAKD, LOC645177, NUDT17, AMPH, SLC17A6, TNP2, NEDD9,
HKDC1, PLCB4, ITGA6, FBLN1, ARMC3, IPO13, PTPRR, RALGAPA1, LRIT2, SEMA5B, LRRC7, WDR1, TEX38, TANGO2, LOC388210, L3MBTL4, ST6GALNAC3, TNFRSF11A, EPAS1, SCN3A, PDE4B, SCNN1A, LARP1B, CPVL, PLXNC1,
UTP14C, RFX2, HUNK, MUC22, ATP2B4, PARD3, POTEA, WWC1, LOC100652894, BCL11B, ARHGAP27, SPPL2B, SAMD4A, C4orf17, SCEL, FLJ33534, OTUD7A, PIEZO2, ABCC10, PLCG2, VIT, MVB12B, TAF5, MIS18A, ITPA,
NXPH2, STAT6, DAZAP1, CCNY, ESRRB, ACSL4, CYB561, SETD1A, BMP5, IL40, TNFRSF10A, GALNT3, CCN4, DCHS1, ALG11, ELAVL2, SYT17, CATSPERD, ACTN1, SIM2, LOC729911, RANBP1, MEGF11, ATP5MK, TCEA1

Gene list: central nervous system disease
A nervous system disease that affects either the spinal cord (myelopathy) or brain (encephalopathy) of the central nervous system. (Human Disease Ontology, DOID_331)
Link: http://jjwanglab.org/gwasdb/gwasdb2/gwasdb2/go_trait/DOID:331
